Gene class: Cell line expression cluster 36: Non-specific - mRNA processing
Species: Homo sapiens
Database: Human Protein Atlas

Genes (220):
TCEAL1, TAFAZZIN, IDH3G, FTSJ1, VCF2, SLC25A5, WDR45, ELF4, MTMR1, TFE3, HDAC8, HCCS, FUNDC1, BCLAF3, BEX3, PIN4, DKC1, IKBKG, MTMR8, ARHGEF9, ARMCX6, VBP1, ACOT9, SPIN2B, STEEP1,
NKAP, DDX3X, PGRMC1, WDR44, XIAP, RAP2C, PDZD11, FMR1, PRICKLE3, VAMP7, PHF6, CASK, PRPS2, ZNF449, THOC2, HAUS7, ELK1, PQBP1, STK26, BRCC3, RLIM, PBDC1, NONO, TIMM17B, MORF4L2,
UPF3B, FAM199X, ZFX, SMS, ZRSR2, ULK2, ZNF81, KDM5C, ARAF, STAG2, OFD1, USP11, PRPS1, TSR2, RTL8B, FANCB, PLP2, EMD, MMGT1, DIAPH2, SUV39H1, USP51, RBM41, FLNA, KLHL15,
F8A1, AKAP17A, TCEAL3, BCAP31, ZBTB33, APOOL, RBBP7, NDUFA1, VMA21, GNL3L, CTPS2, TAF1, SLC25A43, ATP6AP1, APEX2, CHM, HDAC6, CCNQ, PIGA, RBMX2, ALG13, SCML1, DNASE1L1, TMEM187, NBDY,
AIFM1, PABIR2, FUNDC2, FAM120C, CMC4, CXorf38, UTP14A, POLA1, UBE2A, MCTS1, F8, WDR13, ARMCX3, ZNF75D, AMER1, EBP, RBM10, SLC10A3, CENPI, BRWD3, ENSG00000286268, TRMT2B, ENOX2, RTL8A, UBL4A,
PUDP, RNF113A, TCEAL8, GPKOW, UPRT, OCRL, RTL8C, MAGT1, TMLHE, SNX12, LAMP2, GTPBP6, HNRNPH2, ENSG00000241489, KIF4A, RPGR, LAGE3, INTS6L, CCDC22, NAA10, UBA1, RBM3, GDI1, KRABD4, ERCC6L,
SMC1A, EIF1AX, FAM3A, ABCB7, CUL4B, MAGEE1, RRAGB, OGT, ARL13A, MAP7D3, SLC35A2, ZDHHC9, SLC9A6, CSTF2, GSPT2, DHRSX, FGD1, NSDHL, MED14, MED12, TMEM185A, RP2, ATRX, JADE3, SYAP1,
TCEAL9, SPIN3, USP27X, MOSPD1, EIF2S3, ZNF280C, TAF9B, NDUFB11, TBC1D25, HTATSF1, APOO, ZNF41, UBQLN2, CDK16, NUP62CL, TCEAL4, GRIPAP1, TRAPPC2, PRAF2, LDOC1, PHKA2, PDHA1, HUWE1, GEMIN8, ZC3H12B,
MBTPS2, YIPF6, FAM50A, SLC25A14, EOLA2, HSD17B10, ZMYM3, PSMD10, MID2, MECP2, TXLNG, IRAK1, LAS1L, MAGED1, YY2, MTM1, IQSEC2, ATP6AP2, NKRF, UXT
